Organism: Caenorhabditis elegans
Source: WormEnrichr library GO Biological Process 2018
Set type: genes annotated to a Gene Ontology biological process

Genes (19):
- pad-1 (Protein pad-1)
- sec-10 (Exocyst complex component 5)
- ZK970.8 (Mss4 protein)
- vps-54 (Vacuolar protein sorting-associated protein 54)
- vti-1 (t-SNARE coiled-coil homology domain-containing protein)
- sec-15 (Exocyst complex component 6)
- arf-1 (ADP-ribosylation factor 1-like 2)
- C16A11.2 (CCDC93 N-terminal domain-containing protein;DUF4200 domain-containing protein)
- memb-2 (Golgi SNAP receptor complex member 2)
- C31E10.6 (CCDC93 N-terminal domain-containing protein)
- T03F1.12 (Protein SYS1 homolog)
- memb-1 (Golgi SNAP receptor complex member 2 homolog memb-1)
- C31E10.5 (CCDC93 N-terminal domain-containing protein)
- rab-14 (Ras-related protein Rab-14)
- apd-3 (AP-3 complex subunit delta;AP-3 complex subunit delta domain-containing protein)
- vps-52 (Vacuolar protein sorting-associated protein 52 homolog)
- sec-8 (Exocyst complex component 4)
- arf-5 (ADP-ribosylation factor)
- sec-3 (Exocyst complex component 1)

Set: post-Golgi vesicle-mediated transport (GO:0006892)
